# MYOCARDIAL INFARCTION, SUSCEPTIBILITY TO

Organism: Homo sapiens
Source: DisGeNET, all sources
Class: Finding

Score 0.3 or more (6):
- ESR1 (estrogen receptor 1)
- F7 (coagulation factor VII)
- F13A1 (coagulation factor XIII A chain)
- GCLC (glutamate-cysteine ligase catalytic subunit)
- GCLM (glutamate-cysteine ligase modifier subunit)
- ITGB3 (integrin subunit beta 3)

Score 0.1 to 0.3 (3):
- GUCY1A1 (guanylate cyclase 1 soluble subunit alpha 1)
- LRP8 (LDL receptor related protein 8)
- CCT7 (chaperonin containing TCP1 subunit 7)

UMLS: C1832662
